# plant-type secondary cell wall biogenesis

Organism: Arabidopsis thaliana
Source: Gene Ontology annotations
Aspect: biological process
Evidence codes: IBA biological aspect of ancestor; IDA direct assay; IEA electronic annotation; IGI genetic interaction; IMP mutant phenotype; TAS traceable author statement

A cellular process that results in the biosynthesis of constituent macromolecules, assembly, and arrangement of constituent parts of inextensible cellulose- and pectin-containing cell walls that are formed between the plasma membrane and primary cell wall after cell expansion is complete. An example of this is found in Arabidopsis thaliana.

Genes annotated directly (47):
- CEV1 (Cellulose synthase family protein): acts upstream of or within, IMP PMID:10887094 | involved in, IMP PMID:35644016
- NST1 (NAC (No Apical Meristem) domain transcriptional regulator superfamily protein): acts upstream of or within, IMP PMID:16214898; IDA PMID:30242037 | involved in, IBA
- RWA4 (O-acetyltransferase family protein): acts upstream of or within, IGI with RWA4, RWA3, RWA2, RWA1 PMID:21673009 | involved in, IGI with RWA4, RWA3, RWA2, RWA1 PMID:21673009; IMP PMID:24019426; IBA
- FRA8 (Exostosin family protein): acts upstream of or within, IMP PMID:15980264; IMP PMID:16272433
- GUT1 (Exostosin family protein): acts upstream of or within, IMP PMID:18980662 | involved in, IBA
- IRX1 (cellulose synthase family protein): acts upstream of or within, IMP PMID:11148295; IMP PMID:9165747
- RWA2 (O-acetyltransferase family protein): acts upstream of or within, IGI with RWA4, RWA3, RWA2, RWA1 PMID:21673009 | involved in, IGI with RWA4, RWA3, RWA2, RWA1 PMID:21673009; IMP PMID:24019426; IBA
- MYB46 (myb domain protein 46): acts upstream of or within, IMP PMID:17890373
- IQD14 (IQ-domain 14): involved in, IMP PMID:28803875; IBA
- NAC070 (NAC domain containing protein 70): involved in, IMP PMID:20197506
- SMB (NAC (No Apical Meristem) domain transcriptional regulator superfamily protein): involved in, IMP PMID:20197506; IBA
- NAC066 (NAC domain protein 66): acts upstream of or within, IMP PMID:16214898 | involved in, IBA
- TED7 (tracheary element differentiation-related 7): acts upstream of or within, IGI with TED7 PMID:19383897 | involved in, IEA; IBA
- FLA12 (FASCICLIN-like arabinogalactan-protein 12): acts upstream of or within, IMP PMID:20202165 | involved in, IBA
- XTH9 (xyloglucan endotransglucosylase/hydrolase 9): acts upstream of or within, IGI with XTH4 PMID:32005783 | involved in, IBA
- RWA3 (O-acetyltransferase family protein): acts upstream of or within, IGI with RWA4, RWA3, RWA2, RWA1 PMID:21673009 | involved in, IMP PMID:24019426; IBA
- AT1G78400 (Pectin lyase-like superfamily protein): acts upstream of or within, IMP PMID:28004869
- IRX15 (IRREGULAR XYLEM protein (DUF579)): acts upstream of or within, IMP PMID:21251108 | involved in, IBA
- AT2G36570 (Leucine-rich repeat protein kinase family protein): involved in, IMP PMID:23815750; IBA
- WAT1 (Walls Are Thin 1): acts upstream of or within, IMP PMID:20497379
- TED6 (tracheary element differentiation-related 6): acts upstream of or within, IGI with TED7 PMID:19383897 | involved in, IEA; IBA
- DWF1 (cell elongation protein / DWARF1 / DIMINUTO (DIM)): acts upstream of or within, IMP PMID:21947665
- NAC015 (NAC domain containing protein 15): involved in, IMP PMID:20197506
- NMD3 (nonsense-mediated mRNA decay NMD3 family protein): acts upstream of or within, IMP PMID:22558264
- IRX15-L (IRREGULAR XYLEM protein (DUF579)): acts upstream of or within, IMP PMID:21251108 | involved in, IBA
- ERF38 (ERF family protein 38): acts upstream of or within, TAS PMID:18723362
- PGSIP1 (plant glycogenin-like starch initiation protein 1): acts upstream of or within, IGI with PGSIP2, PGSIP3 PMID:22537759
- AT2G28315 (Nucleotide/sugar transporter family protein): acts upstream of or within, IGI with AT1G06890, AT2G30460 PMID:29300997
- MYB52 (myb domain protein 52): involved in, IMP PMID:18952777; IMP PMID:23781226
- IRX9 (Nucleotide-diphospho-sugar transferases superfamily protein): acts upstream of or within, IMP PMID:15980264 | involved in, IBA
- IRX3 (Cellulose synthase family protein): acts upstream of or within, IMP PMID:10330464
- FLA11 (FASCICLIN-like arabinogalactan-protein 11): acts upstream of or within, IMP PMID:20202165 | involved in, IBA
- IRX9-L (Nucleotide-diphospho-sugar transferases superfamily protein): acts upstream of or within, IMP PMID:20335400 | involved in, IBA
- TBL33 (TRICHOME BIREFRINGENCE-LIKE 33): acts upstream of or within, IGI with ESK1 PMID:26745802
- KINESIN-13A (P-loop containing nucleoside triphosphate hydrolases superfamily protein): involved in, IMP PMID:24280391
- IRX12 (Laccase/Diphenol oxidase family protein): acts upstream of or within, IMP PMID:15980264
- PGSIP2 (plant glycogenin-like starch initiation protein 2): acts upstream of or within, IGI with PGSIP1, PGSIP3 PMID:22537759
- MYB26 (myb domain protein 26): acts upstream of or within, IMP PMID:17329564
- RWA1 (O-acetyltransferase family protein): acts upstream of or within, IGI with RWA4, RWA3, RWA2, RWA1 PMID:21673009 | involved in, IMP PMID:24019426; IBA
- TBL32 (TRICHOME BIREFRINGENCE-LIKE 32): acts upstream of or within, IGI with ESK1 PMID:26745802
- NAC012 (NAC domain containing protein 12): acts upstream of or within, IMP PMID:17114348 | involved in, IBA
- PGSIP3 (plant glycogenin-like starch initiation protein 3): acts upstream of or within, IGI with PGSIP2, PGSIP1 PMID:22537759
- GUT2 (Exostosin family protein): acts upstream of or within, IMP PMID:18980662 | involved in, IBA
- IQD13 (IQ-domain 13): involved in, IMP PMID:28803875; IBA
- CESA4 (cellulose synthase A4): acts upstream of or within, IMP PMID:12538856
- IRX6 (COBRA-like extracellular glycosyl-phosphatidyl inositol-anchored protein family): acts upstream of or within, IMP PMID:15980264
- XTH4 (xyloglucan endotransglucosylase/hydrolase 4): acts upstream of or within, IGI with XTH9 PMID:32005783 | involved in, IBA

Genes annotated directly: involved in, IBA (33):
- AT1G27930 (glucuronoxylan 4-O-methyltransferase-like protein (DUF579))
- AT1G30800 (Fasciclin-like arabinogalactan family protein)
- AT1G67330 (glucuronoxylan 4-O-methyltransferase-like protein (DUF579))
- AT1G71690 (glucuronoxylan 4-O-methyltransferase-like protein (DUF579))
- AT2G15440 (polysaccharide biosynthesis protein (DUF579))
- AT4G24910 (glucuronoxylan 4-O-methyltransferase-like protein (DUF579))
- FLA13 (FASCICLIN-like arabinogalactan protein 13 precursor)
- FLA6 (FASCICLIN-like arabinogalactan 6)
- FLA7 (FASCICLIN-like arabinoogalactan 7)
- FLA9 (FASCICLIN-like arabinoogalactan 9)
- GXM2 (glucuronoxylan 4-O-methyltransferase-like protein (DUF579))
- GXM3 (glucuronoxylan 4-O-methyltransferase-like protein (DUF579))
- GXMT1 (glucuronoxylan 4-O-methyltransferase-like protein (DUF579))
- IRX14 (Nucleotide-diphospho-sugar transferases superfamily protein)
- IRX14-L (Nucleotide-diphospho-sugar transferases superfamily protein)
- TBL14 (TRICHOME BIREFRINGENCE-LIKE 14)
- TBL15 (TRICHOME BIREFRINGENCE-LIKE 15)
- TCH4 (Xyloglucan endotransglucosylase/hydrolase family protein)
- XTH10 (xyloglucan endotransglucosylase/hydrolase 10)
- XTH12 (xyloglucan endotransglucosylase/hydrolase 12)
- XTH13 (xyloglucan endotransglucosylase/hydrolase 13)
- XTH14 (xyloglucan endotransglucosylase/hydrolase 14)
- XTH15 (xyloglucan endotransglucosylase/hydrolase 15)
- XTH16 (xyloglucan endotransglucosylase/hydrolase 16)
- XTH17 (xyloglucan endotransglucosylase/hydrolase 17)
- XTH18 (xyloglucan endotransglucosylase/hydrolase 18)
- XTH19 (xyloglucan endotransglucosylase/hydrolase 19)
- XTH20 (xyloglucan endotransglucosylase/hydrolase 20)
- XTH21 (xyloglucan endotransglucosylase/hydrolase 21)
- XTH24 (xyloglucan endotransglucosylase/hydrolase 24)
- XTH25 (xyloglucan endotransglucosylase/hydrolase 25)
- XTH5 (xyloglucan endotransglucosylase/hydrolase 5)
- XTR6 (xyloglucan endotransglycosylase 6)

Identifier: GO:0009834
Synonyms: cellulose and pectin-containing secondary cell wall biogenesis; secondary cell wall biogenesis
Parent terms: is a plant-type cell wall biogenesis
